mRNA pseudouridine synthesis
Homo sapiens, Harmonizome dataset GO Biological Process Annotations 2025

The intramolecular conversion of uridine to pseudouridine in an mRNA molecule. (Gene Ontology, GO_1990481)

Link: http://amigo.geneontology.org/amigo/term/GO:1990481
Set type: biological process
Association: gene-biological process associations from curated gene annotations
Measurement: association by literature curation

Genes (10):
DKC1, PUS1, PUS3, PUS7, PUS7L, RPUSD2, RPUSD3, RPUSD4, TRUB1, TRUB2
